# Multiple endocrine neoplasia type 2B

Organism: Homo sapiens
Source: Enrichr library Rare Diseases AutoRIF Gene Lists
Set type: genes associated with a disease
Resource: https://amp.pharm.mssm.edu/geneshot/

Genes (138):
GAN, GCA, GNS, MLH1, ETS1, SOS1, TERT, NF1, STAT1, EPO, GRB10, ERBB2, MEN1, G6PC3, SYNCRIP, CEACAM5, TYR, PI3, CBL, GFRA1, SMAD9, SOX10, GABRR1, NGF, CXCR4,
FHIT, GFRA4, CDKN2B, PTH, RET, NOTCH1, MYC, GCG, GRB7, SRC, CNMD, JAK1, GPI, APC, EGR1, IRF1, MUC4, PTEN, ZNF22, RELA, KIT, PTPN6, CX3CL1, NRTN, CDKN1B,
MYCL, EGFR, GDNF, GPT, HRAS, FH, KIF5B, VGF, GDA, PXN, SHC1, GSTP1, NODAL, SCD, SRI, CRK, MUTYH, CDC73, HES1, GAB1, PTK2, STAR, IRS1, PMS2, FGG,
IKBKE, MUC1, DOK1, MFHAS1, GRB2, PTPRA, MUC5B, STC1, PRKAR1A, VIP, RBP3, JAK2, EPHB4, MSH2, MAPK8, PMS1, NFKBIA, SOD1, REL, ESR1, PTS, SDHB, SRL, PAPPA, TRIM27,
RNF11, BRCA2, FRS2, PTPN11, AFP, OGFR, PIAS3, VHL, CHUK, IKBKB, MAOB, BRCA1, STAT3, ACTA2, ACE, SDHC, PIAS1, ZNF25, TP73, KHDRBS1, CCNB1, BOLL, POMP, MARCO, NBN,
TIMP3, MLANA, SDHD, AKT1, DAPK1, CRH, EGF, JUND, POMC, MOS, STK11, CD34, MKI67
